# acetylglucosaminyltransferase activity

Organism: Homo sapiens
Source: Harmonizome dataset GO Molecular Function Annotations 2025
Set type: molecular function
Association: gene-molecular function associations from curated gene annotations
Measurement: association by literature curation

Catalysis of the transfer of an N-acetylglucosaminyl residue from UDP-N-acetyl-glucosamine to a sugar. (Gene Ontology, GO_0008375)

Genes (41):
- A4GNT (alpha-1,4-N-acetylglucosaminyltransferase)
- ALG13 (ALG13 UDP-N-acetylglucosaminyltransferase subunit)
- B3GLCT (beta 3-glucosyltransferase)
- B3GNT2 (UDP-GlcNAc:betaGal beta-1,3-N-acetylglucosaminyltransferase 2)
- B3GNT3 (UDP-GlcNAc:betaGal beta-1,3-N-acetylglucosaminyltransferase 3)
- B3GNT4 (UDP-GlcNAc:betaGal beta-1,3-N-acetylglucosaminyltransferase 4)
- B3GNT5 (UDP-GlcNAc:betaGal beta-1,3-N-acetylglucosaminyltransferase 5)
- B3GNT6 (UDP-GlcNAc:betaGal beta-1,3-N-acetylglucosaminyltransferase 6)
- B3GNT7 (UDP-GlcNAc:betaGal beta-1,3-N-acetylglucosaminyltransferase 7)
- B4GAT1 (beta-1,4-glucuronyltransferase 1)
- EXT1 (exostosin glycosyltransferase 1)
- EXT2 (exostosin glycosyltransferase 2)
- EXTL1 (exostosin like glycosyltransferase 1)
- EXTL2 (exostosin like glycosyltransferase 2)
- EXTL3 (exostosin like glycosyltransferase 3)
- GCNT1 (glucosaminyl (N-acetyl) transferase 1)
- GCNT2 (glucosaminyl (N-acetyl) transferase 2 (I blood group))
- GCNT3 (glucosaminyl (N-acetyl) transferase 3, mucin type)
- GCNT4 (glucosaminyl (N-acetyl) transferase 4)
- GCNT7 (glucosaminyl (N-acetyl) transferase family member 7)
- HEXA (hexosaminidase subunit alpha)
- HEXB (hexosaminidase subunit beta)
- LARGE1 (LARGE xylosyl- and glucuronyltransferase 1)
- LFNG (LFNG O-fucosylpeptide 3-beta-N-acetylglucosaminyltransferase)
- MFNG (MFNG O-fucosylpeptide 3-beta-N-acetylglucosaminyltransferase)
- MGAT4A (alpha-1,3-mannosyl-glycoprotein 4-beta-N-acetylglucosaminyltransferase A)
- MGAT4B (alpha-1,3-mannosyl-glycoprotein 4-beta-N-acetylglucosaminyltransferase B)
- MGAT4C (MGAT4 family member C)
- MGAT4D (MGAT4 family member D)
- MGAT5 (alpha-1,6-mannosylglycoprotein 6-beta-N-acetylglucosaminyltransferase)
- MGAT5B (alpha-1,6-mannosylglycoprotein 6-beta-N-acetylglucosaminyltransferase B)
- MOGAT1 (monoacylglycerol O-acyltransferase 1)
- MOGAT2 (monoacylglycerol O-acyltransferase 2)
- MOGAT3 (monoacylglycerol O-acyltransferase 3)
- OGT (O-linked N-acetylglucosamine (GlcNAc) transferase)
- PIGA (phosphatidylinositol glycan anchor biosynthesis class A)
- PIGP (phosphatidylinositol glycan anchor biosynthesis class P)
- PIGY (phosphatidylinositol glycan anchor biosynthesis class Y)
- POMGNT1 (protein O-linked mannose N-acetylglucosaminyltransferase 1 (beta 1,2-))
- POMGNT2 (protein O-linked mannose N-acetylglucosaminyltransferase 2 (beta 1,4-))
- RFNG (RFNG O-fucosylpeptide 3-beta-N-acetylglucosaminyltransferase)

Link: http://amigo.geneontology.org/amigo/term/GO:0008375
